Organism: Caenorhabditis elegans
Source: WormEnrichr library GO Biological Process AutoRIF Predicted zscore
Set type: genes predicted for the term from their co-expression with genes already linked to it

Genes (200):
sad-1, unc-1, ldb-1, dgk-5, miz-1, gpa-7, pde-1, rgs-6, C11E4.6, F54E4.3, fln-2, F32B5.7, wdfy-3, unc-44, C29H12.6, cpna-5, lin-17, nhr-1, tpa-1, H10E21.5, syd-1, egl-30, let-526, ncam-1, rund-1,
zag-1, unc-5, mpz-1, madd-2, gpb-1, spc-1, ubc-17, clip-1, unc-70, fmil-1, mig-38, pitp-1, jnk-1, T28D6.4, unc-43, klc-2, aex-3, unc-2, spv-1, dop-5, ccb-1, klp-4, F26F12.3, camt-1, ilcr-1,
nhr-3, unc-41, hif-1, nrx-1, gbb-1, unc-103, nep-21, hda-4, unc-80, lin-59, lin-14, Y43F8C.3, mig-10, apl-1, frm-8, rbf-1, dsh-1, mfsd-6, ZK265.7, acy-1, frm-3, gpcp-1, M02E1.1, unc-10, egl-8,
cdh-1, cest-19, ida-1, cab-1, gar-2, ptp-1, olrn-1, pac-1, nep-11, fmi-1, tom-1, sup-37, tag-180, sma-9, inx-1, C34F6.10, egl-2, F54G2.1, lev-10, gid-2, F28E10.1, K05F1.6, C02B10.3, unc-36, madd-4,
zoo-1, rig-3, dip-2, glc-3, unc-104, syg-2, mapk-15, DH11.5, B0198.3, rpm-1, W05H12.1, unc-6, cfi-1, hlh-30, magu-2, nca-2, dgk-1, dep-1, plc-1, kpc-1, lfi-1, unc-64, unc-32, che-3, tub-2,
cla-1, lad-2, unc-83, zfh-2, nrsn-1, trk-1, nlr-1, dyn-1, unc-53, max-1, unc-18, slo-1, jmjd-3.1, bug-1, ptp-3, ser-3, H11E01.3, trp-2, Y64G10A.7, sax-7, jph-1, shn-1, Y39G10AR.11, W03G11.4, sipa-1,
Y54G2A.26, unc-73, F07C6.4, W06H8.6, T28D6.5, atgp-1, exc-7, vab-3, K09F5.6, daf-5, F10E7.9, jip-1, mig-39, unc-79, F33G12.6, magi-1, cdka-1, qui-1, unc-14, dgk-3, rbc-1, marc-5, ZK287.1, C03H5.6, egl-10,
apa-2, jac-1, pll-1, abts-3, twk-2, bam-2, grk-2, ddr-2, syd-2, Y47A7.2, rig-1, rimb-1, lgc-39, cha-1, zfp-1, tax-6, egl-19, plx-2, vhp-1, sax-3, Y73F8A.5, unc-13, unc-16, syg-1, unc-9

Set: neuron projection regeneration (GO:0031102)
